Structure: verumontanum
Species: Mus musculus
Database: Alliance of Genome Resources curated wild-type expression
Description: The verumontanum (ver) (syn: seminal colliculus) (TS:24-TS:28) is the raised, dorsal portion of the male urethra where the prostate glands and orifices of the ejaculatory ducts enter the urethra. Part of the pelvic urethra of male (TS:24-TS:27), and in the adult is part of the prostatic urethra (TS:28). Also part of the male urethra. Derived from the urogenital sinus ridge of male (TS:23).
Identifier: EMAPA:36137
Parent terms: part of urethra of male; part of pelvic urethra of male; part of epithelium of dorsal prostatic urethra
Aspect: anatomical structure

Genes expressed here (1):
- Cdh1 (cadherin 1): (TS25, immunohistochemistry) PMID:25968320
